Set: map kinase kinase kinase activity
Species: Homo sapiens
Database: Harmonizome dataset GO Molecular Function Annotations 2015
Description: Catalysis of the phosphorylation and activation of a MAP kinase kinase; each MAP kinase kinase can be phosphorylated by any of several MAP kinase kinase kinases. (Gene Ontology, GO_0004709)
Link: http://amigo.geneontology.org/amigo/term/GO:0004709
Set type: molecular function

Genes (25):
- MAP3K14 (mitogen-activated protein kinase kinase kinase 14)
- BRAF (B-Raf proto-oncogene, serine/threonine kinase)
- MAP3K10 (mitogen-activated protein kinase kinase kinase 10)
- MAP3K13 (mitogen-activated protein kinase kinase kinase 13)
- MAP3K8 (mitogen-activated protein kinase kinase kinase 8)
- TAOK3 (TAO kinase 3)
- MAP3K19 (mitogen-activated protein kinase kinase kinase 19)
- TAOK2 (TAO kinase 2)
- MAP3K12 (mitogen-activated protein kinase kinase kinase 12)
- MOS (MOS proto-oncogene, serine/threonine kinase)
- MAP3K9 (mitogen-activated protein kinase kinase kinase 9)
- MAP3K3 (mitogen-activated protein kinase kinase kinase 3)
- MAP3K7 (mitogen-activated protein kinase kinase kinase 7)
- MAP3K21 (mitogen-activated protein kinase kinase kinase 21)
- MAP3K5 (mitogen-activated protein kinase kinase kinase 5)
- MAP3K2 (mitogen-activated protein kinase kinase kinase 2)
- RAF1 (Raf-1 proto-oncogene, serine/threonine kinase)
- EGFR (epidermal growth factor receptor)
- MAP3K1 (mitogen-activated protein kinase kinase kinase 1)
- MAP3K11 (mitogen-activated protein kinase kinase kinase 11)
- MAP3K4 (mitogen-activated protein kinase kinase kinase 4)
- MAP3K15 (mitogen-activated protein kinase kinase kinase 15)
- MAP3K20 (mitogen-activated protein kinase kinase kinase 20)
- TAOK1 (TAO kinase 1)
- MAP3K6 (mitogen-activated protein kinase kinase kinase 6)
